# TAMIBAROTENE

Organism: Homo sapiens
Source: DGIdb

Targets (4):
- RARB (retinoic acid receptor beta): agonist; ChEMBL, GuideToPharmacology, TEND, TTD, TdgClinicalTrial
- RARG (retinoic acid receptor gamma): agonist; GuideToPharmacology
- PML (PML nuclear body scaffold): CIViC
- RARA (retinoic acid receptor alpha): agonist; ChEMBL, GuideToPharmacology, TEND, TTD, TdgClinicalTrial
